# sodium ion export across plasma membrane

Organism: Schizosaccharomyces pombe
Source: Gene Ontology annotations
Aspect: biological process
Evidence codes: IBA biological aspect of ancestor; IC inferred by curator; IEA electronic annotation; IMP mutant phenotype

The directed movement of sodium ions from inside of a cell, across the plasma membrane and into the extracellular region.

Genes annotated directly (2):
- nhe1 (plasma membrane/prospore membrane sodium ion/proton antiporter Nhe1/Sod2): involved in, IMP PMID:1314171; IMP PMID:14674689; IMP PMID:19171118; IMP PMID:23836910; 4 more
- sod22 (plasma membrane sodium ion/proton antiporter Sod22): involved in, IC; IEA; IBA

Identifier: GO:0036376
Synonyms: sodium ion export from cell
Parent terms: is a sodium ion transmembrane transport; is a export across plasma membrane
